Organism: Schizosaccharomyces pombe
Source: PomBase single-locus phenotype annotations

Genes whose perturbation gives this phenotype (4):
- mst1 (histone acetyltransferase, KAT5 family Mst1): mst1-L344S (amino_acid_mutation, Not assayed or wild type, microscopy) PMID:33723569
- cdc20 (DNA polymerase epsilon catalytic subunit Cdc20): cdc20-D276A,E278A (amino_acid_mutation, Not assayed or wild type, Epitope-tagged protein immunolocalization experiment data) PMID:34228709
- pht1 (histone H2A.Z-like protein Pht1): pht1delta (deletion, microscopy) PMID:33723569
- pku70 (Ku domain protein Pku70): pku70delta (deletion, microscopy) PMID:33723569

Phenotype: normal number of Ssb1 foci
A cell phenotype observed in the vegetative growth phase of the life cycle in which the number of sites at which the protein Ssb1 accumulates normal (i.e. indistinguishable from wild type).
Identifier: FYPO:0007711
Synonyms: normal number of Rad11 foci; normal number of RPA foci; normal number of Rpa1 foci; normal number of Ssb1 foci during vegetative growth
Parent terms: is a normal cellular physical quality phenotype
